Relations of Homo sapiens PRMT3 in MSigDB transcription factor motif sets, through Pathway Commons

PRMT3 has its expression controlled by CEBPA; DBP; ETV4; FOXA1; FOXJ1; FOXO4; GTF2A1; GTF2A2; HNF1A; IRF1; LEF1; MEF2A; MYOD1; NR1H3; PAX4; REST; RXRB; SMAD1; SRF; SRY; TAL1; TCF3; TCF4; TEAD1; TEF.
PRMT3 has its expression controlled by TFDP1; ZEB1.